Organism: Mus musculus
Source: Mouse Genome Informatics, Mammalian Phenotype annotations of single-gene genotypes

Genes whose perturbation gives this phenotype (6):
- Son (Son DNA binding protein): Son<em1.1Bcgen>/Son<+> PMID:38290089
- Sppl2a (signal peptide peptidase like 2A): Sppl2a<m1Anu>/Sppl2a<m1Anu> PMID:23267016
- Traf3ip2 (TRAF3 interacting protein 2): Traf3ip2<tm1.1Lix>/Traf3ip2<tm1.1Lix> PMID:22585710
- Cd22 (CD22 antigen): Cd22<tm1Eac>/Cd22<tm1Eac> PMID:18354178
- Pfas (phosphoribosylformylglycinamidine synthase (FGAR amidotransferase)): Pfas<Sofa-2J>/Pfas<+> PMID:26234751
- Niban3 (niban apoptosis regulator 3): Niban3<tm1Jyw>/Niban3<tm1Jyw> PMID:31412363

Further genes annotated to more specific terms (62):
- Spns2 (SPNS lysolipid transporter 2, sphingosine-1-phosphate)
- Fas (Fas cell surface death receptor)
- Mtor (mechanistic target of rapamycin kinase)
- Adgrg3 (adhesion G protein-coupled receptor G3)
- Ms4a1 (membrane-spanning 4-domains, subfamily A, member 1)
- Ppic (peptidylprolyl isomerase C)
- Vav1 (vav guanine nucleotide exchange factor 1)
- Map3k14 (mitogen-activated protein kinase kinase kinase 14)
- Ighm (immunoglobulin heavy constant mu)
- Syk (spleen tyrosine kinase)
- Prkcd (protein kinase C, delta)
- Cd36 (CD36 molecule)
- Blnk (B cell linker)
- Bmf (BCL2 modifying factor)
- Lyn (Lyn proto-oncogene, Src family tyrosine kinase)
- Lrrc8a (leucine rich repeat containing 8A VRAC subunit A)
- Bach2 (BTB and CNC homology, basic leucine zipper transcription factor 2)
- Plcg2 (phospholipase C, gamma 2)
- Bcl2l11 (BCL2 like 11)
- Bcl3 (B cell leukemia/lymphoma 3)
- Ptpn22 (protein tyrosine phosphatase, non-receptor type 22 (lymphoid))
- Igh-J (immunoglobulin heavy chain, joining region)
- Npy1r (neuropeptide Y receptor Y1)
- Cd79b (CD79B antigen)
- Akap13 (A kinase anchor protein 13)
- Card11 (caspase recruitment domain family, member 11)
- Pepd (peptidase D)
- Paxx (non-homologous end joining factor)
- Nfkb2 (nuclear factor of kappa light polypeptide gene enhancer in B cells 2, p49/p100)
- Arid3a (AT-rich interaction domain 3A)
- Dsg3 (desmoglein 3)
- Hax1 (HCLS1 associated X-1)
- Gmds (GDP-mannose 4, 6-dehydratase)
- Igh (immunoglobulin heavy chain complex)
- Dlk1 (delta like non-canonical Notch ligand 1)
- Eps15 (EGFR pathway substrate 15)
- Ptprc (protein tyrosine phosphatase receptor type C)
- Sh2d1a (SH2 domain containing 1A)
- Erg (ETS transcription factor)
- Nfkbia (nuclear factor of kappa light polypeptide gene enhancer in B cells inhibitor, alpha)
- Duoxa2 (dual oxidase maturation factor 2)
- Cd79a (CD79A antigen (immunoglobulin-associated alpha))
- Lta (lymphotoxin A)
- Arhgap17 (Rho GTPase activating protein 17)
- Pdia6 (protein disulfide isomerase associated 6)
- Btk (Bruton agammaglobulinemia tyrosine kinase)
- Fnip1 (folliculin interacting protein 1)
- Arpc1b (actin related protein 2/3 complex, subunit 1B)
- Tnfrsf13b (tumor necrosis factor receptor superfamily, member 13b)
- Fli1 (Fli1 proto-oncogene, ETS transcription factor)
- Tnfsf13b (tumor necrosis factor (ligand) superfamily, member 13b)
- Cttnbp2 (cortactin binding protein 2)
- Cog6 (component of oligomeric golgi complex 6)
- Sh3bp2 (SH3-domain binding protein 2)
- Irf8 (interferon regulatory factor 8)
- Tnfrsf13c (tumor necrosis factor receptor superfamily, member 13c)
- Mirc11
- Zbtb1 (zinc finger and BTB domain containing 1)
- Atp11c (ATPase, class VI, type 11C)
- Bmal1 (basic helix-loop-helix ARNT like 1)
- Kdelr1 (KDEL (Lys-Asp-Glu-Leu) endoplasmic reticulum protein retention receptor 1)
- St6gal1 (beta galactoside alpha 2,6 sialyltransferase 1)

Phenotype: abnormal transitional stage B cell morphology
any structural anomaly of an immature B cell of an intermediate stage between the pre-B cell stage and the mature naive stage; transitional B cells express surface immunoglobulin, and are subject to the process of B cell selection
Identifier: MP:0008188
Synonyms: abnormal transitional B cell; abnormal transitional stage B lymphocyte; abnormal transitional stage B-cell
Parent terms: is a abnormal immature B cell morphology
Child terms with annotated genes: increased transitional stage B cell number (26); decreased transitional stage B cell number (48); abnormal transitional stage T1 B cell morphology (24); abnormal transitional stage T2 B cell morphology (24); abnormal transitional stage T3 B cell morphology (4)
